Organism: Homo sapiens
Source: Enrichr library Azimuth Cell Types 2021
Set type: marker genes of a cell type
Resource: https://azimuth.hubmapconsortium.org/

Genes (10):
BTG1, CD79A, CD79B, CXCR4, IGHD, IGHM, IL4R, MS4A1, TCL1A, YBX3

Gene set: Naive B Cell CL0000788
